chemical compound accumulation: decreased (ethanol)
Saccharomyces cerevisiae S288C, Saccharomyces Genome Database phenotype annotations

Parent terms: is a chemical compound accumulation: decreased

Genes whose perturbation gives this phenotype (25):
- PTK2 (protein kinase PTK2): null, classical genetics, elevated temperature (42°C), marked reduction in ethanol production relative to wt PMID:39230763
- ZNF1 (DNA-binding domain containing protein): overexpression, classical genetics, glucose (2%) | ethanol (10%), decreased intracellular accumulation of ethanol relative to wt in response to treatment with ethanol PMID:34105981
- HAT1 (histone acetyltransferase catalytic subunit HAT1): null, homozygous diploid, significantly decreased ethanol yields during fermentation PMID:31618673
- VID24 (glucose-induced degradation complex subunit VID24): null, homozygous diploid, concentration of ethanol in the supernatant decreased from 40 - 136 hours PMID:32248437
- RPS18A (40S ribosomal protein uS13 RPS18A): null, homozygous diploid, significantly decreased ethanol yields during fermentation PMID:31618673
- PUL4 (Pul4p): null, homozygous diploid, significantly decreased ethanol yields during fermentation PMID:31618673
- ARO8 (bifunctional 2-aminoadipate transaminase/aromatic-amino-acid:2-oxoglutarate transaminase): null, homozygous diploid, ethanol production decreased by 4 g/L in the first batch of biofilm-based fermentation PMID:33852023
- HAP1 (Hap1p): overexpression, classical genetics, decreased yield of ethanol in batch fermentation, indicative of decreased fermentative and increased PMID:29468124
- CTT1 (catalase T): null, classical genetics, glucose (5%) | resveratrol (100μM), reduction in ethanol concentration relative to wt cells where an increase is observed in cells grown PMID:34693568
- SCH9 (serine/threonine protein kinase SCH9): null, classical genetics PMID:19424415
- ALD4 (aldehyde dehydrogenase (NADP(+)) ALD4): overexpression, classical genetics, glucose (20%), 8.10% reduction in ethanol concentration relative to wt PMID:39462103
- OCA5 (Oca5p): null, classical genetics, ethanol production decreased by 15% relative to the wt control PMID:36758548
- SIR2 (NAD-dependent histone deacetylase SIR2): null, classical genetics, post-diauxic shift in rich medium, ethanol is depleted more rapidly after the switch to respiration-based metabolism PMID:23159490
- ARO9 (aromatic-amino-acid:2-oxoglutarate transaminase): null, homozygous diploid, ethanol production decreased by 3 g/L in the first batch of biofilm-based fermentation PMID:33852023
- INO2 (Ino2p): null, homozygous diploid, significantly decreased ethanol yields during fermentation PMID:31618673
- SEF1 (Sef1p): null, homozygous diploid, significantly decreased ethanol yields during fermentation PMID:31618673
- ATG32 (mitophagy protein ATG32): null, classical genetics, significant decrease in the ethanol content of the null mutant PMID:33046676
- ILV2 (acetolactate synthase catalytic subunit): overexpression, homozygous diploid, 1.8 fold reduction in ethanol production PMID:26990811
- SIT4 (type 2A-related serine/threonine-protein phosphatase SIT4): null, classical genetics PMID:23692511
- HAC1 (transcription factor HAC1): null, homozygous diploid, significantly decreased ethanol yields during fermentation PMID:31618673
- GPD1 (glycerol-3-phosphate dehydrogenase (NAD(+)) GPD1): overexpression, classical genetics PMID:9234667
- ATG11 (autophagy protein ATG11): null, classical genetics, significant decrease in the ethanol content of the null mutant PMID:33046676
- INO4 (Ino4p): null, homozygous diploid, significantly decreased ethanol yields during fermentation PMID:31618673
- MKT1 (Mkt1p): null, homozygous diploid, grape juice, significant 9% decrease in the accumulation of ethanol in the null mutant relative to the wt control PMID:38768686
- RIC1 (Ric1p): null, homozygous diploid, significantly decreased ethanol yields during fermentation PMID:31618673
